Relations of Homo sapiens DGCR6L in curated interaction databases, through Pathway Commons

DGCR6L interacts with ACTB (BioGRID) [PMID 19778628]; ADAMTSL4 (IntAct/BioGRID) [PMID 32296183]; ATN1 (IntAct/BioGRID) [PMID 32296183]; AVPI1 (IntAct/BioGRID) [PMID 32296183]; CMTM4 (IntAct/BioGRID) [PMID 32296183]; DEUP1 (IntAct/BioGRID) [PMID 25416956, 32296183]; DTNBP1 (IntAct/BioGRID/HPRD) [PMID 16189514]; GATA1 (IntAct/BioGRID) [PMID 32296183]; GGA1 (IntAct/BioGRID) [PMID 32296183]; HMG20A (IntAct/BioGRID) [PMID 32296183]; INIP (IntAct/BioGRID) [PMID 32296183]; KCNRG (IntAct/BioGRID/HPRD) [PMID 16189514]; KRT15 (IntAct/BioGRID/HPRD) [PMID 16189514]; KRT19 (IntAct/BioGRID/HPRD) [PMID 16189514]; KRT31 (IntAct/BioGRID) [PMID 25416956]; LDB2 (IntAct/BioGRID) [PMID 32296183]; LRCH3 (IntAct/BioGRID) [PMID 32296183]; LZTS2 (IntAct/BioGRID) [PMID 25416956]; MBIP (IntAct/BioGRID/HPRD) [PMID 16189514]; MID2 (IntAct/BioGRID) [PMID 25416956, 32296183]; NAB2 (IntAct/BioGRID) [PMID 32296183]; NECAB2 (IntAct/BioGRID/HPRD) [PMID 16189514, 32296183]; PAK4 (BioGRID) [PMID 19778628]; POU2AF1 (IntAct/BioGRID) [PMID 32296183]; PPP1R13B (IntAct/BioGRID) [PMID 32296183].
DGCR6L interacts with RIMBP3 (IntAct/BioGRID) [PMID 25416956]; SPTA1 (IntAct/BioGRID) [PMID 32296183]; UBQLN2 (BioGRID) [PMID 33277362]; ZNF446 (IntAct/BioGRID/HPRD) [PMID 16189514]; ZNF620 (IntAct/BioGRID) [PMID 32296183].